# MP_ABSENT_CEREBELLUM

Organism: Mus musculus
Source: MSigDB 2026.2.Mm, Mammalian Phenotype Ontology

missing the part of the metencephalon that lies in the posterior cranial fossa dorsal to the pons and medulla that is concerned with the coordination of movement

Members (11):
- Phgdh (3-phosphoglycerate dehydrogenase)
- Pax2 (paired box 2)
- En1 (engrailed 1)
- Lmx1b (LIM homeobox transcription factor 1 beta)
- Sp8 (trans-acting transcription factor 8)
- Gbx2 (gastrulation brain homeobox 2)
- Fgf8 (fibroblast growth factor 8)
- Zfp423 (zinc finger protein 423)
- Zic3 (zinc finger protein of the cerebellum 3)
- Ptf1a (pancreas specific transcription factor, 1a)
- Wnt1 (WNT family member 1)

Exact source: MP:0000850
